Organism: Drosophila melanogaster
Source: Gene Ontology annotations
Aspect: biological process
Evidence codes: IMP mutant phenotype

Genes annotated directly (2):
- Ir8a (Ionotropic receptor 8a): involved in, IMP PMID:23804096
- Ir64a (Ionotropic receptor 64a): involved in, IMP PMID:23804096

GO term: response to acetate
Any process that results in a change in state or activity of a cell or an organism (in terms of movement, secretion, enzyme production, gene expression, etc.) as a result of an acetate stimulus.
Identifier: GO:0010034
Parent terms: is a response to oxygen-containing compound
Child terms with annotated genes: cellular response to acetate (2)
